microRNA: hsa-miR-1224-5p
Species: Homo sapiens
Database: DIANA-TarBase v9

Targets supported by Chimeric fragments (1):
ZNF207

Targets supported by HITS-CLIP (24):
ILF3 BAZ2A ENSG00000285708 FMR1 COBL SMG1 CTDSP1 KIF1B PDS5B TNPO3 ALG2 CAMK2G FOXP1 CRKL MRPS30 KIF21A PLOD2 JUP HEATR1 MCF2L2 POLG2 ARID1A ENSG00000273088 KRTCAP2

Targets supported by PAR-CLIP (190):
ACVR2B, ADAR, ADNP, AGO1, AKT2, ALDH9A1, ALKBH3, ALKBH5, APOOL, ARID4B, ARPP19, ATF7, ATP5F1B, ATP5PO, BAP1, BCL6, BSG, BSX, CALU, CANX, CAPZA1, CBX6, CCDC71L, CDCA3, CDCA4,
CERS2, CHST11, CLDND1, COPZ1, CPNE1, CPOX, CSDE1, CSE1L, CXADR, DAZAP2, DCLK3, DESI2, DHX15, DICER1, DMRT1, DNAJB9, DYRK1A, EEF2, EIF1, ELK3, ENAH, ERAL1, FAF2, FAM120A, FAM171B,
FAM234A, FANCI, FBXO28, FOCAD, FOXK1, GAS2L3, GLCE, GNA11, GNG5, GNPDA1, GTF3C4, H2AC11, H2BC4, H4C2, HAPSTR1, HS2ST1, HSP90AB1, HSP90B1, IBA57, ICMT, INO80, INTU, IRF2BP2, IRS4, ITM2C,
ITPRIPL2, KAT2A, KDELR1, KIF5B, KLF11, KLHL11, KLHL15, KMT2D, LARP4B, LCOR, LMNB1, LMNB2, LSM14A, MAP3K21, MAPKAPK3, MCM7, MCMBP, MECP2, MED13, METTL5, MEX3A, MMACHC, MRPL52, MRPS18B, MT-CO2,
MT-CYB, MT-ND3, MT-ND4, MYC, NCBP2, NDRG3, NDUFA12, NEDD4L, NFATC2IP, NOL4L, NOLC1, NPEPPS, NR1D2, NSMCE3, NUDT19, NUDT21, OAZ1, ORC4, PDZRN3, PHF8, PIGW, PLK1, PLXNB3, POLD2, POLR2E,
POLR2F, POP1, PPP3R1, PRKAG1, PROSER3, PRR12, RBBP7, RBM26, RHOA, RIF1, RNF167, RPF1, RPL13A, RPL23, RXRB, SCML1, SELENOK, SF1, SLC1A5, SLC23A2, SLC38A2, SLC6A11, SLC7A11, SLCO4C1, SMU1,
SP1, SRCIN1, SRSF1, SRSF10, SUPT4H1, SYNJ1, SYPL1, TCF20, TENT4B, THUMPD1, TMBIM6, TMED7, TMEM174, TMEM63A, TNRC6B, TOMM22, TPT1, TRA2B, TRIB1, TRRAP, TSC22D3, TSR1, TTF2, TTLL12, TUBB,
TXLNG, UBE2W, VBP1, WDR26, XRCC2, XRCC5, ZHX2, ZNF100, ZNF146, ZNF17, ZNF239, ZNF317, ZNF367, ZNF460, ZNF724

Targets supported by qCLASH (3):
- ABI2 (abl interactor 2)
- MT-CO3 (mitochondrially encoded cytochrome c oxidase III)
- MT-ATP6 (mitochondrially encoded ATP synthase 6)
